Organism: Homo sapiens
Source: MSigDB 2026.2.Hs, GO biological process

Members (5):
- BMPR1B (bone morphogenetic protein receptor type 1B)
- EREG (epiregulin)
- NPPC (natriuretic peptide C)
- NPR2 (natriuretic peptide receptor 2)
- TNFAIP6 (TNF alpha induced protein 6)

Gene list: GOBP_FUSED_ANTRUM_STAGE
fused antrum stage
Exact source: GO:0048165
